L-cysteine:2-oxoglutarate transaminase activity
Rattus norvegicus, Gene Ontology annotations

Catalysis of the reaction: L-cysteine + 2-oxoglutarate = 2-oxo-3-sulfanylpropanoate + L-glutamate.

Identifier: GO:0047801
Synonyms: cysteine transaminase activity; L-cysteine:2-oxoglutarate aminotransferase activity
Parent terms: is a amino acid transaminase activity
Aspect: molecular function
Evidence codes: IBA biological aspect of ancestor; IDA direct assay; IEA electronic annotation; ISO sequence orthology; ISS sequence or structural similarity

Genes annotated directly (2):
- Cisd1 (CDGSH iron sulfur domain 1): enables, IEA; ISS; IBA; ISO
- Got1 (glutamic-oxaloacetic transaminase 1): enables, IDA PMID:7113743; IEA; ISO
